# lethal congenital contracture syndrome 1

Organism: Mus musculus
Source: Alliance of Genome Resources disease annotations
Evidence codes: IEA electronic annotation

A lethal congenital contracture syndrome that has material basis in homozygous or compound heterozygous mutation in the mRNA export mediator the GLE1 gene on chromosome 9q34.

Associated genes (1):
- Gle1 (GLE1 RNA export mediator): implicated via orthology, IEA based on GLE1 (Hsa), GLE1 (Sce), gle1 (Dre)

Identifier: DOID:0060559
Synonyms: LCCS; LCCS1; lethal autosomal recessive syndrome of multiple congenital contractures; LETHAL CONGENITAL CONTRACTURAL SYNDROME FINNISH TYPE; multiple contracture syndrome, Finnish type
Parent terms: is a lethal congenital contracture syndrome
